Lysine-specific demethylase 3A (KDM3A)
Therapeutic Target Database, literature-reported target

Gene: KDM3A
Synonyms: TSGA; KIAA0742; Jumonji domain-containing protein 1A; JmjC domain-containing histone demethylation protein 2A; JMJD1A; JMJD1; JHDM2A
Class: Paired donor oxygen oxidoreductase
EC number: EC 1.14.11.-
Function: Preferentially demethylates mono- and dimethylated H3 'Lys-9' residue, with a preference for dimethylated residue, while it has weak or no activity on trimethylated H3 'Lys-9'. Demethylation of Lys residue generates formaldehyde and succinate. Involved in hormone-dependent transcriptional activation, by participating in recruitment to androgen-receptor target genes, resulting in H3 'Lys-9' demethylation and transcriptional activation. Involved in spermatogenesis by regulating expression of target genes such as PRM1 and TNP1 which are required for packaging and condensation of sperm chromatin. Involved in obesity resistance through regulation of metabolic genes such as PPARA and UCP1. Histone demethylase that specifically demethylates 'Lys-9' of histone H3, thereby playing a central role in histone code.

Drugs by highest clinical status
Investigative: IOX1 (inhibitor)
